Set: HP_INTERMITTENT_DIARRHEA
Species: Homo sapiens
Database: MSigDB 2026.2.Hs, Human Phenotype Ontology
Description: Intermittent diarrhea. Repeated episodes of diarrhea separated by periods without diarrhea. []
Exact source: HP:0002254

Members (27):
- KRAS (KRas proto-oncogene, GTPase)
- TLK2 (tousled like kinase 2)
- ATRX (ATRX chromatin remodeler)
- CDKN2A (cyclin dependent kinase inhibitor 2A)
- ATP6V0A1 (ATPase H+ transporting V0 subunit a1)
- BRCA1 (BRCA1 DNA repair associated)
- PALLD (palladin, cytoskeletal associated protein)
- POLG (DNA polymerase gamma, catalytic subunit)
- SMAD4 (SMAD family member 4)
- TYMP (thymidine phosphorylase)
- RABL3 (RAB, member of RAS oncogene family like 3)
- FLT3LG (fms related receptor tyrosine kinase 3 ligand)
- ZNFX1 (zinc finger NFX1-type containing 1)
- ETFDH (electron transfer flavoprotein dehydrogenase)
- NHEJ1 (non-homologous end joining factor 1)
- DOCK2 (dedicator of cytokinesis 2)
- G6PC1 (glucose-6-phosphatase catalytic subunit 1)
- RNF31 (ring finger protein 31)
- PALB2 (partner and localizer of BRCA2)
- ETFB (electron transfer flavoprotein subunit beta)
- ACSF3 (acyl-CoA synthetase family member 3)
- TP53 (tumor protein p53)
- BRCA2 (BRCA2 DNA repair associated)
- GATA6 (GATA binding protein 6)
- ETFA (electron transfer flavoprotein subunit alpha)
- COG4 (component of oligomeric golgi complex 4)
- UBE3C (ubiquitin protein ligase E3C)
